# GO0042446 hormone biosynthetic process

Organism: Homo sapiens
Source: miEAA, miRWalk GO mature

microRNAs (5):
- hsa-let-7f-5p
- hsa-miR-125b-5p
- hsa-miR-26b-5p
- hsa-miR-335-5p
- hsa-miR-92a-3p
